# GATOR1 complex

Organism: Xenopus laevis
Source: Gene Ontology annotations
Aspect: cellular component
Evidence codes: IEA electronic annotation

A GTPase-activating protein (GAP) complex that regulates TORC1 signaling by interacting with the Rag GTPase. In human, the GATOR1 complex consists of DEPDC5, NPRL2, and NPRL3. In S. cerevisiae, this complex is referred to as SEACIT and contains the Iml1p, Npr2p, and Npr3p proteins.

Genes annotated directly (1):
- nprl3.L (NPR3-like, GATOR1 complex subunit L homeolog): part of, IEA

Identifier: GO:1990130
Synonyms: IML1 complex; SEACIT complex
Parent terms: is a protein-containing complex; part of Seh1-associated complex
